# silent mating-type cassette heterochromatin formation

Organism: Candidozyma auris
Source: Gene Ontology annotations
Aspect: biological process
Evidence codes: IEA electronic annotation

Repression of transcription at silent mating-type loci by alteration of the structure of chromatin.

Genes annotated directly (1):
- B9J08_000752: acts upstream of or within, IEA

Identifier: GO:0030466
Synonyms: chromatin silencing at silent mating-type cassette; heterochromatic silencing at silent mating-type cassette; silent mating type cassette region heterochromatin formation; silent mating-type cassette chromatin silencing; silent mating-type cassette heterochromatin assembly; silent-mating type cassette region heterochromatin formation
Parent terms: is a constitutive heterochromatin formation
